GO term: medial membrane band
Species: Schizosaccharomyces pombe
Database: Gene Ontology annotations
Description: A sterol-rich region of the plasma membrane which forms at the cell surface overlying the contractile ring and spreads into the invaginating plasma membrane surrounding the septum.
Identifier: GO:0032178
Parent terms: is a cellular anatomical structure; part of plasma membrane; part of cell division site
Aspect: cellular component
Evidence codes: EXP inferred from experiment; IDA direct assay

Genes annotated directly (7):
- trk1 (plasma membrane potassium ion transmembrane transporter Trk1): is active in, IDA PMID:34349749
- cta3 (P-type calcium transport ATPase Cta3): is active in, IDA PMID:34349749
- cdc15 (F-BAR domain protein Cdc15): is active in, IDA PMID:15517003; IDA PMID:31276301
- pkd2 (plasma membrane TRP-like calcium ion channel Pkd2): is active in, IDA PMID:34349749
- ags1 (cell wall alpha-1,3-glucan synthase Ags1): is active in, EXP PMID:10087262
- cat1 (plasma membrane arginine/lysine amino acid transmembrane transporter Cat1): is active in, IDA PMID:24876389
- thi9 (plasma membrane thiamine/proton high affinity transmembrane transporter Thi9): is active in, IDA PMID:18201975
